Organism: Rattus norvegicus
Source: Gene Ontology annotations
Aspect: biological process
Evidence codes: IEA electronic annotation; IMP mutant phenotype; ISO sequence orthology

Genes annotated directly (2):
- Acp4 (acid phosphatase 4): involved in, IEA; ISO
- Cadm1 (cell adhesion molecule 1): involved in, IMP PMID:23769722

GO term: negative regulation of ERBB4 signaling pathway
Any process that stops, prevents or reduces the frequency, rate or extent of ERBB4 signaling pathway.
Identifier: GO:0120154
Parent terms: is a negative regulation of ERBB signaling pathway
Regulates: negatively regulates ERBB4 signaling pathway
